Organism: Homo sapiens
Source: miEAA, miRTarBase mature

microRNAs (6):
- hsa-miR-1288-3p
- hsa-miR-3169
- hsa-miR-3187-3p
- hsa-miR-3190-5p
- hsa-miR-4529-5p
- hsa-miR-5580-5p

microRNA set: ITFG2
